# MP0001188 hyperpigmentation

Organism: Mus musculus
Source: Enrichr library MGI Mammalian Phenotype Level 3
Set type: genes associated with a phenotype

Genes (17):
Acd, Braf, Cdkn2a, DFP, Drd2, Gna11, Gnaq, Kit, Kitl, Kras, Krt1, Mc1r, Pot1b, SKC41, soo, Terf1, Terf2ip
